# MEIS2 (Meis homeobox 2) (part 1 of 3)

Organism: Homo sapiens
Source: UniBind robust binding sites
Method: ChIP-seq peaks with a well-placed motif match, within 1000 bases of a transcription start site; from most of the collection's experiments

Genes with a site, most supported first (6243):
ISG15, HES4, AL645608.1, SDF4, B3GALT6, ACAP3, PUSL1, MRPL20, FNDC10, ENSG00000286989, NADK, GNB1, MORN1, RER1, PEX10, PRXL2B, ENSG00000289610, TTC34, ENSG00000287828, AL365330.1, CEP104, DFFB, KCNAB2, NPHP4, PLEKHG5,
KLHL21, Z98884.1, UTS2, TNFRSF9, RERE, ENO1, ENO1-AS1, ENSG00000290109, LINC02606, SLC25A33, AL357140.4, PGD, AL354956.1, MTHFR, CLCN6, RNU5E-1, AL021155.5, RNU5E-4P, KIAA2013, MIIP, VPS13D, DHRS3, ENSG00000288927, KAZN, TMEM51,
TMEM51-AS1, CASP9, SCARNA21B, DDI2, AL109627.1, NBPF1, ALDH4A1, UBR4, EMC1-AS1, ENSG00000158747, MICOS10, MICOS10-DT, ENSG00000270136, ENSG00000284710, PINK1, MIR6084, SH2D5, AL663074.1, EIF4G3, ALPL, ENSG00000231978, CDC42, ZBTB40, LUZP1, ENSG00000289014,
RPL11, LYPLA2, GALE, FUCA1, SRSF10, GRHL3, STPG1, NIPAL3, RCAN3, SRRM1, CLIC4, SYF2, AL031432.4, RHCE, MACO1, MTFR1L, AL020996.1, ENSG00000223624, PAFAH2, PDIK1L, FAM110D, ZNF593OS, CNKSR1, ZPLD2P, UBXN11,
HMGN2, ARID1A, ENSG00000290006, AL512408.1, PIGV, SLC9A1, WDTC1, ENSG00000224311, ENSG00000231207, AHDC1, ENSG00000233975, IFI6, ENSG00000228589, ENSG00000289576, ENSG00000290123, SESN2, PHACTR4, SNHG12, SNORA44, SNORA16A, TAF12, AL360012.1, RNU11, Y_RNA, EPB41,
SRSF4, MATN1-AS1, MIR4420, RN7SL371P, ENSG00000229167, PEF1, ENSG00000235790, AC114488.3, AL136115.1, KHDRBS1, CCDC28B, IQCC, ENSG00000224066, EIF3I, BSDC1, SYNC, AK2, PHC2, ZSCAN20, SMIM12, ZMYM6, ZMYM1, ENSG00000271741, PSMB2, AGO4,
AGO1, MNMIP1, EVA1B, AIRIM, C1orf122, INPP5B, Metazoa_SRP, AL354702.2, GJA9, ENSG00000274944, MACF1, RNA5SP44, LOC130932201, LINC02811, MYCL, CAP1, TMCO2, ZMPSTE24, ENSG00000259943, SMAP2, ENSG00000290111, AL603839.1, NFYC, ENSG00000272145, CITED4,
LOC100128362, AL391730.2, CTPS1, SCMH1, ENSG00000204060, FOXJ3, PPIH, ERMAP, ENSG00000288955, IPO13, ENSG00000288573, LOC107984948, ERI3, RNU5D-1, KIF2C, RPS8, AL592166.1, SNORD55, BEST4, EIF2B3, UROD, HECTD3, ZSWIM5, TOE1, MUTYH,
TESK2, ENSG00000288208, MAST2, RAD54L, NSUN4, TMEM275, MKNK1, EFCAB14-AS1, EFCAB14, CYP4A44P, LINC00853, ENSG00000225506, ENSG00000290081, STIL, CMPK1, ENSG00000225762, CDKN2C, FAF1, LINC01562, RNF11, AL162430.2, TTC39A, EPS15-AS1, RAB3B, CC2D1B,
AL513218.2, ORC1, PRPF38A, COA7, CPT2, ENSG00000230138, MRPL37, CYB5R5, MIR4422HG, OMA1, AL035411.3, JUN, ENSG00000290013, ENSG00000237352, NFIA, TM2D1, KANK4, DOCK7, DOCK7-DT, LINC00466, RNU6-1176P, AK4, AC119800.1, MIER1, SLC35D1,
IL23R, GNG12-AS1, DEPDC1, DEPDC1-AS1, AL353771.1, ANKRD13C, ANKRD13C-DT, LINC03102, CTH, ENSG00000224493, RNA5SP20, USP33, FUBP1, ENSG00000233008, PRKACB, ENSG00000249237, MIR4423, SYDE2, BCL10, ENSG00000223653, CLCA1, SH3GLB1, CLCA4-AS1, ENSG00000267561, LMO4,
PKN2, PKN2-AS1, GBP2, ZNF326, ENSG00000228175, AL161797.1, EVI5, RPL5, DIPK1A, ENSG00000223745, BCAR3, MIR760, AL049796.1, GCLM, ENSG00000230427, ALG14, AC092802.2, PLPPR5, PALMD, FRRS1, RNU4-75P, DBT, RTCA, ENSG00000224616, SLC30A7,
RNPC3, RNPC3-DT, EEIG2, PRPF38B, ENSG00000290126, STXBP3, GPSM2, CLCC1, SARS1, MYBPHL, SORT1, ATXN7L2, AMPD2, GNAT2, AL450468.2, AHCYL1, RBM15, RBM15-AS1, CD53, CHI3L2, WDR77, ATP5PB, ST7L, CAPZA1, MRPL53P1,
RNU7-70P, MOV10, PPM1J, ENSG00000261595, LRIG2, LRIG2-DT, DCLRE1B, AP4B1, HIPK1, HIPK1-AS1, BCAS2, VANGL1, LOC124904669, ATP1A1, ATP1A1-AS1, AL136376.1, TRIM45, WDR3, GDAP2, ENSG00000224238, WARS2-AS1, AL359915.1, LINC01780, RNVU1-23, RNVU1-2A,
PDZK1, ANKRD35, TXNIP, RNVU1-8, PRKAB2, ENSG00000180867, AC242426.2, FMO5, ENSG00000234283, RNVU1-21, MIR5087, BOLA1, H2AC21, ANP32E, RNU2-17P, FALEC, ENSA, LOC112268239, GOLPH3L, SETDB1, MINDY1, PRUNE1, CDC42SE1, MLLT11, LYSMD1,
ENSG00000163156, PIP5K1A, ZNF687, ZNF687-AS1, PSMB4, CELF3, TDRKH, TDRKH-AS1, FLG-AS1, SMCP, SPRR3, SPRR2D, PRR9, S100A2, S100A16, S100A1, S100A13, CHTOP, ILF2, INTS3, SLC39A1, AL358472.4, AL358472.3, JTB, JTB-DT,
RPS27, CFAP141, UBAP2L, LTAP1, HAX1, RNU7-57P, PMVK, AL451085.1, ADAM15, EFNA1, CLK2, RUSC1, RUSC1-AS1, DAP3, YY1AP1, RIT1, ARHGEF2, ARHGEF2-AS1, UBQLN4, LMNA, SLC25A44, MEF2D, TTC24, BCAN-AS2, AL590666.3,
METTL25B, ISG20L2, INSRR, LINC02772, AIM2, ACKR1, DUSP23, TAGLN2, SLAMF9, COPA, NCSTN, NHLH1, SLAMF1, USF1, ENSG00000289121, PPOX, ENSG00000290115, TOMM40L, ENSG00000289141, AL592295.4, AL592295.5, RNU6-481P, FCGR2A, FCRLA, FCRLB,
DUSP12, RGS4, NUF2, RGS5, LOC127814295, PBX1, TMCO1, ENSG00000224358, FMO9P, POGK, TADA1, STYXL2, RPS17P6, CD247, ADCY10, GPR161, TIPRL, TBX19, KIFAP3, GORAB-AS1, PRRC2C, VAMP4, ENSG00000236741, DNM3, C1orf105,
PRDX6-AS1, ANKRD45, ENSG00000285777, KLHL20, RABGAP1L, RABGAP1L-DT, RNU6-307P, CACYBP, LOC105371622, COP1, ENSG00000236021, ENSG00000289432, FAM20B, TOR3A, ABL2, SOAT1, AXDND1, ENSG00000229407, TOR1AIP2, RPS24P5, ENSG00000225857, ENSG00000270711, MR1, IER5, ENSG00000289589,
LINC01732, ENSG00000289573, ENSG00000228918, RNASEL, NMNAT2, ENSG00000289732, LOC100420254, COLGALT2, RNA5SP72, ENSG00000279838, AL136987.1, RGS2-AS1, ENSG00000228687, RO60, UCHL5, LOC105371672, NEK7, LINC00862, ZNF281, AC104461.1, DDX59, DDX59-AS1, CAMSAP2, TMEM9, NAV1,
IPO9, IPO9-AS1, LMOD1, ELF3, LGR6, UBE2T, ENSG00000228288, AC098934.4, RABIF, KLHL12, LINC01353, BTG2, PIK3C2B, ENSG00000225063, TMCC2, MIR135B, C4BPA, C4BPAP2, CR1L, CD46P1, AL137789.2, ENSG00000203709, CD34, LAMB3, UTP25,
RNU5A-8P, TRAF5, LINC00467, ENSG00000287033, SLC30A1, DTL, INTS7, MIR3122, AL606468.1, PPP2R5A, LINC02608, PACC1, ATF3, ANGEL2, RPS6KC1, ENSG00000223869, RRP15, TGFB2, ENSG00000232480, EPRS1, RAB3GAP2, DUSP10, AL513314.1, MIA3, BROX,
AIDA, DISP1, CAPN2, LOC101927164, CNIH4, TMEM63A, SDE2, ENSG00000289341, H3-3A, ENSG00000272562, ACBD3, PARP1, ENSG00000228525, CTSBP1, ZNF678, GUK1, GJC2, IBA57-DT, IBA57, LOC101927401, AL162595.2, GALNT2, COG2, TTC13, ARV1,
LOC105373170, PCNX2, MAP3K21, AL360006.1, AL160408.2, IRF2BP2, ENSG00000282097, LINC01132, ENSG00000289377, TOMM20, SNORA14B, RPL23AP23, TBCE, LOC124904559, LGALS8, LGALS8-AS1, MTR, AL359259.1, AL359764.2, FH, MAP1LC3C, ZBTB18, ENSG00000289055, ENSG00000225401, HNRNPU,
BX323046.1, SMYD3-AS1, ZNF695, ZNF670-ZNF695, ZNF670, ZNF669, ENSG00000286747, ENSG00000290683, ZNF496, GCSAML, TRIM58, ZNF692-DT, WDR37, IDI1, ENSG00000234556, AL731533.1, ENSG00000289597, PITRM1, AL451164.1, AL355303.1, ENSG00000291045, LOC105376381, ENSG00000242147, TASOR2, GDI2,
AL596094.1, FBH1, IL15RA, PFKFB3, ENSG00000201581, MIR3155A, MIR3155B, ENSG00000270811, SFMBT2, KIN, ATP5F1C, TAF3, LOC124902542, ORMDL1P1, CELF2, USP6NL, OPTN, CCDC3, ENSG00000289266, PHYH, AL355870.1, PRPF18, MIR1265, ENSG00000228181, VIM,
ST8SIA6, HACD1, STAM, STAM-DT, SLC39A12, NSUN6, AIFM1P1, MLLT10, SKIDA1, AL358780.1, RNU6-1141P, COMMD3, COMMD3-BMI1, BMI1, AL513128.3, MSRB2, KIAA1217, ARHGAP21, ENSG00000228667, PRTFDC1, ENSG00000285859, ENKUR, GPR158, MASTL, YME1L1,
ACBD5, MPP7, ENSG00000282996, RN7SKP39, LINC02652, WAC, ENSG00000254635, BAMBI, ENSG00000232624, SVIL-AS1, LOC105376473, ENSG00000241621, LOC105376479, AL359546.1, ZEB1, ZEB1-AS1, ENSG00000289412, RN7SL825P, KIF5B, ITGB1-DT, ENSG00000233387, NRP1, PARD3, ENSG00000226386, CUL2,
CREM, AL392046.1, RNU6-1167P, ZNF248, ENSG00000236514, LOC441666, ENSG00000223910, ZNF32, ENSG00000224162, RASSF4, TMEM72-AS1, AL353801.3, DEPP1, ZNF22-AS1, ZNF22, OR13A1, MARCHF8, NCOA4, ENSG00000289299, GDF2, FRMPD2, MAPK8, AC060234.1, TMEM273, C10orf53,
IPMK, CISD1, AL592430.2, ANK3, RHOBTB1, LINC00845, AC067751.1, EGR2, RNU6-543P, TATDN1P1, JMJD1C, ENSG00000224412, CTNNA3, RPL21P92, DNAJC12, RNU6-523P, SLC25A16, DDX50, KIFBP, SUPV3L1, HK1, TACR2, COL13A1, SAR1A, ENSG00000229097,
PPA1, UNC5B, SPOCK2, RNU6-805P, MICU1, ENSG00000231471, MCU, ANXA7, ENSG00000237139, USP54, SYNPO2L-AS1, SEC24C, LOC124902453, ENSG00000279689, CHCHD1, ZSWIM8, NDST2, ADK, AP3M1, NDUFA8P1, KAT6B, DUSP13B, SAMD8, ZNF503-AS1, AC010997.3,
ZNF503, ZNF503-AS2, ENSG00000272692, AL356753.1, ZMIZ1-AS1, ZMIZ1, ANXA11, PRXL2A, CCSER2, RNU1-19P, GLUD1, ATAD1, PTEN, PANK1, PANK1-AS1, AL157400.1, ANKRD1, PCGF5, HECTD2, BTAF1, CPEB3, MARCHF5, KIF11, EXOC6, AL358613.2,
ENSG00000232805, TBC1D12, PDLIM1, SORBS1, ENTPD1-AS1, RNA5SP324, RPS2P36, PIK3AP1, AL355490.2, RRP12, PGAM1, PI4K2A, SLC25A28, ENSG00000260475, ENTPD7, AL133353.1, BLOC1S2, OLMALINC, ENSG00000289301, NDUFB8, ENSG00000255339, SLF2, AL138762.1, AL133215.3, MRPL43,
TWNK, SFXN3, PDZD7, TLX1, TLX1NB, BTRC, LDB1, GBF1, NFKB2, FBXL15, C10orf95-AS1, SUFU, ENSG00000166272, RPS15AP29, TAF5, MIR1307, MXI1, SMNDC1, PDCD4, ENSG00000203497, SHOC2, BBIP1, MIR4295, TCF7L2, HABP2,
ENSG00000288933, NHLRC2, CCDC186, MIR2110, TRUB1, SLC18A2, SLC18A2-AS1, PDZD8, CACUL1, EIF3A, ENSG00000289126, ENSG00000271343, GRK5-AS1, MCMBP, SEC23IP, AC025947.1, IKZF5, BUB3, ABRAXAS2, AL731577.1, UROS, AL139123.1, LRRC27, BET1L, RIC8A,
ENSG00000289568, NLRP6, IFITM1, PKP3, RNH1, HRAS, RASSF7, LMNTD2, LMNTD2-AS1, AC131934.1, SLC25A22, PANO1, RPLP2, POLR2L, TSPAN4, ENSG00000287935, TSPAN32, C11orf21, TSSC4, CDKN1C, SLC67A1, NAP1L4, AC108448.1, ZNF195, RHOG,
STIM1, STIM1-AS1, AC090587.2, MIR4687, ENSG00000255141, RRM1, TRIM21, ENSG00000291144, OR52A1, HBD, BGLT3, HBG2, HBE1, OR52B6, TRIM6, TRIM6-TRIM34, SMPD1, RRP8, ILK, AC091564.2, AC091564.6, GVINP2, ENSG00000255159, TMEM9B, ENSG00000254860,
KRT8P41, AP006259.1, IPO7, ZNF143, ZNF143-AS1, LINC02709, SBF2-AS1, SBF2, AMPD3, LYVE1, CTR9, LOC124902629, ENSG00000289919, ENSG00000286959, USP47, AC124276.1, MICAL2, LINC00958, BTBD10, AC021269.3, LINC02683, PSMA1, ENSG00000256206, CYP2R1, LINC02682,
SOX6, PLEKHA7, NUCB2, SERGEF, TSG101, ENSG00000289499, NAV2, ENSG00000270607, NAV2-AS3, AC090707.2, FANCF, AC006299.1, KIF18A, METTL15, PAX6, ENSG00000281880, ENSG00000285283, FBXO3, NAT10, CAT, ELF5, PDHX, APIP, AC090692.1, COMMD9,
AC068205.2, ENSG00000254512, ENSG00000283483, EXT2, PRDM11, LINC02716, SLC35C1, PEX16, AC116021.1, ENSG00000255007, DGKZ, MDK, MIR3160-1, MIR3160-2, ZNF408, ARHGAP1, CSTPP1, MADD, SPI1, MIR4487, AC090559.2, CELF1, KF459542.1, MTCH2, FNBP4,
PTPRJ, APLNR, CLP1, CTNND1, OR9Q1, ZFP91, ENSG00000255073, ENSG00000289621, FAM111A, DTX4, OSBP, ENSG00000255139, TCN1, MS4A5, MS4A10, CCDC86, PTGDR2, PRPF19, ENSG00000257052, VPS37C, TMEM138, CYB561A3, CPSF7, SDHAF2, ENSG00000256591,
LRRC10B, MIR4488, FADS2, FADS1, MIR1908, BEST1, FTH1, ENSG00000279491, INCENP, AP002793.1, ASRGL1, AP003306.2, EEF1G, ENSG00000289562, ROM1, EML3, INTS5, ZBTB3, TMEM223, MIR6514, SNORD22, SLC3A2, LOC124902684, LGALS12, AP000753.1,
MARK2, NAA40, COX8A, ENSG00000256100, FERMT3, DNAJC4, LINC02724, SF1, ENSG00000269038, RPS16P6, ATG2A, PPP2R5B, ARL2, ARL2-SNX15, SNX15, ENSG00000270775, VPS51, SPDYC, POLA2, ENSG00000285816, AP000944.6, SLC25A45, ENSG00000290057, NEAT1, ENSG00000278050,
ENSG00000278144, ENSG00000290061, MALAT1, ENSG00000278217, TALAM1, ZNRD2, ENSG00000260233, EHBP1L1, ENSG00000289339, ENSG00000290026, PCNX3, RNASEH2C, MUS81, CFL1, CCDC85B, BANF1, EIF1AD, B4GAT1, B4GAT1-DT, LOC124900311, DPP3, ENSG00000255517, RBM14, RBM14-RBM4, SPTBN2,
KDM2A, ANKRD13D, RPS6KB2, PTPRCAP, GPR152, CABP4, NUDT8, TBX10, NDUFA3P2, ENSG00000287725, LINC01488, LTO1, ANO1, AP003555.2, AP000879.1, AP001271.1, SHANK2-AS3, DHCR7, DHCR7-DT, IL18BP, NUMA1, LRRC51, LRTOMT, ANAPC15, STARD10,
FCHSD2, ENSG00000289625, RELT, ENSG00000256448, ENSG00000256681, UCP2, AP003717.4, ENSG00000280269, OR2AT4, ENSG00000284722, RN7SL786P, AP003031.1, UVRAG, ENSG00000255507, THAP12, EMSY, EMSY-DT, ENSG00000254755, AQP11, CLNS1A, AP002812.3, NDUFC2, NDUFC2-KCTD14, ALG8, KCTD21-AS1,
USP35, KCTD21, AP003086.1, AP003086.2, LINC02728, NARS2, ENSG00000255051, PCF11, CCDC90B, ENSG00000255234, TMEM126A, SYTL2, PICALM, EED, ENSG00000288809, ENSG00000278989, FZD4-DT, LOC101929104, LOC101929174, AP003718.1, ENSG00000279454, CEP295, AP000943.1, ENSG00000255666, AMOTL1,
ENDOD1, AP000779.1, CCDC82, JRKL, LINC02737, ARHGAP42, ARHGAP42-AS1, CEP126, TMEM123, TMEM123-DT, MSANTD4, AASDHPPT, KBTBD3, ALKBH8, SLC35F2, RAB39A, ACAT1, AP002433.1, EXPH5, AP001781.1, ALG9, CFAP68, FDXACB1, ENSG00000258529, CRYAB,
HSPB2, HSPB2-C11orf52, TIMM8B, SDHD, ENSG00000255292, BCO2, USP28, AP002755.1, BUD13, SIDT2, FXYD6-AS1, IL10RA, SCN4B, BCL9L, VPS11, LOC124902769, HMBS, C2CD2L, DPAGT1, RNF26, USP2-AS1, TRIM29, 7SK, ARHGEF12, SC5D,
LOC124900305, TMEM225, VWA5A, OR8F1P, OR8D1, OR8B6P, ENSG00000229386, ENSG00000290695, MSANTD2, MSANTD2-AS1, TMEM218, ENSG00000289631, PKNOX2, PKNOX2-DT, STT3A, ENSG00000149557, DDX25, PUS3, ENSG00000255027, AP001893.3, FOXRED1, SRPRA, TIRAP, ETS1, MIR6090,
KCNJ5-AS1, PRDM10, PRDM10-DT, APLP2, SNX19, VPS26B, NCAPD3, LOC102723544, NINJ2, RNU4ATAC16P, LINC00942, FBXL14, ADIPOR2, ENSG00000271500, CACNA2D4, AC005342.2, DCP1B, AC005342.1, ENSG00000256837, AC005293.1, LOC124902860, RNU6-174P, PARP11, AKAP3, NDUFA9,
ENSG00000255639, AC005845.1, RN7SL391P, ENSG00000255966, CHD4, ING4, AC125494.1, ZNF384, ENSG00000289303, CDCA3, USP5, GDF3, NANOGNB, NECAP1, ENSG00000279865, ZNF705A, AICDA, KLRG1, AC091814.1, CLEC2B, ENSG00000255958, KLRK1-AS1, CREBL2, CDKN1B, APOLD1,
GPRC5A, MIR614, WBP11, C12orf60, ARHGDIB, IAPP, SPX, ABCC9, ENSG00000250166, C2CD5, ETNK1, ETNK1-DT, SOX5, BCAT1, ENSG00000255921, IRAG2, DNAI7, ETFRF1, KRAS, SSPN-AS1, AC023051.1, INTS13, STK38L, CCDC91, AC022364.1,
FAR2-AS1, ERGIC2, DENND5B, DENND5B-AS1, ETFBKMT, ENSG00000276058, RPLP2P4, ENSG00000256987, AC048344.4, REDIC1, YAF2, PPHLN1, TMEM117, ENSG00000273015, SLC38A1, SLC38A4-AS1, AMIGO2, PCED1B, PCED1B-AS1, ENSG00000257906, AC004241.4, SENP1, PFKM, ASB8, ENSG00000279875,
ENSG00000269514, KANSL2, WNT10B, WNT1, LMBR1L, ENSG00000258017, TUBA1A, ENSG00000258101, C1QL4, MCRS1, FMNL3, BCDIN3D, RACGAP1, COX14, AC074032.1, LIMA1, LARP4, ENSG00000271018, TFCP2, DAZAP2, AC068987.3, ACVRL1, KRT8, MYG1, AAAS,
PCBP2, MAP3K12, CALCOCO1, HOXC9, HOXC-AS1, SCAT2, ENSG00000258086, AC079313.2, ENSG00000289854, ZNF385A, NCKAP1L, CD63, CD63-AS1, ENSG00000257569, RAB5B, SUOX, ZC3H10, CS, ENSG00000257303, ENSG00000144785, CNPY2, ENSG00000274823, NACA, ENSG00000273536, AC026120.3,
NEMP1, SHMT2, AC137834.2, COXFA4L2, MBD6, DDIT3, DCTN2, OS9, CDK4, MARCHF9, ATP23, TAFA2, USP15, MIR6125, SRGAP1, KICS2, ENSG00000243024, XPOT, TBK1, AC135279.4, LOC124903098, RASSF3-AS1, TBC1D30, GNS, ENSG00000288591,
LEMD3, AC026124.2, LOC105369187, ENSG00000225422, HELB, CAND1, SAXO6, CCT2, PTPRR, LINC02882, ATXN7L3B, AC025257.1, GLIPR1L2, CSRP2, PPP1R12A, PPP1R12A-AS1, AC090680.1, ENSG00000139323, POC1B-GALNT4, AC025034.1, LINC01619, BTG1, ENSG00000245904, EEA1, AC138123.1,
LINC02412, SOCS2, CRADD, RN7SL630P, AC012464.2, LOC105369911, PLXNC1, AC073655.3, TMCC3, VEZT, FGD6, SNRPF, SNRPF-DT, CDK17, NEDD1, RNU4-41P, LINC02453, BLTP3B, SCYL2, DEPDC4, GAS2L3, ARL1, MYBPC1, CHPT1, AC010205.1,
RPL9P24, PMCH, ENSG00000281344, IGF1, HCFC2, GLT8D2, TXNRD1, SLC41A2, ALDH1L2, WASHC4, APPL2, ENSG00000289344, PRDM4-AS1, ENSG00000257129, WSCD2, AC008119.1, SELPLG, CORO1C, AC087893.2, MYO1H, MVK, MMAB, GIT2, ANKRD13A, ENSG00000280426,
ARPC3, VPS29, RAD9B, ENSG00000278993, TCTN1, PPP1CC, BRAP, ACAD10, NAA25, SDSL, ENSG00000257359, TBX3, LINC00173, AC125603.3, AC125603.1, FBXO21, WSB2, AC131238.1, AC026367.2, RN7SKP197, CIT, RAB35, RAB35-AS1, RPLP0, PXN-AS1,
PXN, RNU4-2, SIRT4, PLA2G1B, COX6A1, ENSG00000111780, RPL31P52, DYNLL1, SRSF9, COQ5, ENSG00000289401, POP5, MLEC, SPPL3, ENSG00000286493, OASL, P2RX7, ANAPC5, LOC124903037, RNF34, ENSG00000286586, TMEM120B, TIALD, LINC02985, ZCCHC8,
AC127002.2, AC027290.1, VPS37B, ENSG00000280381, MPHOSPH9, MTRFR, SBNO1, SBNO1-AS1, MIR8072, KMT5A, RILPL1, AC068790.3, MIR5188, RPL22P19, ENSG00000257021, AC079949.6, AC140118.1, AC137590.2, EP400P1, AC138466.3, ENSG00000280311, ZNF891, ZNF10, ENSG00000256825, RPSAP54,
TNFRSF19, CPAP, MTMR6, ATP8A2, ENSG00000223782, USP12, RPL21, ENSG00000234772, ENSG00000275294, GTF3A, FLT1, ENSG00000279393, POMP, ENSG00000289569, SLC46A3, UBL3, ENSG00000215515, PDS5B, RFC3, SPART-AS1, SPART, RFXAP, ALG5, EXOSC8, COG6,
ENSG00000288542, AKAP11, SMIM2-AS1, ENSG00000230731, ENSG00000289852, ENSG00000277831, RN7SKP4, SLC25A30, ENSG00000251015, COG3, ZC3H13, CPB2-AS1, LCP1, LRRC63, RUBCNL, RNU2-6P, ESD, SUCLA2, SUCLA2-AS1, NUDT15, CAB39L, SETDB2, SPRYD7, KCNRG, ENSG00000176124,
DLEU2, ENSG00000275559, ENSG00000276089, RNASEH2B, ENSG00000233672, INTS6-AS1, INTS6, MIR4703, CCDC70, ENSG00000279677, ATP7B, ALG11, CKAP2, CKAP2-DT, MIR759, DIAPH3, TDRD3, LINC00355, KLF5, AL139230.1, COMMD6, FBXL3, MYCBP2-AS1, MYCBP2-AS2, POU4F1,
RBM26, RBM26-AS1, NDFIP2, NDFIP2-AS1, ABCC4, DNAJC3, DNAJC3-DT, MBNL2, RAP2A, AL442067.3, DOCK9, UBAC2-AS1, UBAC2, GPR183, ENSG00000285448, CFL1P8, ERCC5, EFNB2, AL157762.1, TNFSF13B, IRS2, NAXD, NAXD-AS1, CARS2, ENSG00000290808,
TUBGCP3, LINC00454, ENSG00000232487, OR4K5, OR4K1, OR11P1P, OR11H5P, AL356019.2, PARP2, AL355075.4, RPPH1, OSGEP, APEX1, PIP4P1, PNP, AL355075.3, ENSG00000259060, LOC101929718, AL161668.1, LOC100129923, RPGRIP1, TRDJ3, TRDV3, TRAJ28, TRAJ27,
TRAJ26, TRAJ25, TRAJ24, TRAJ23, TRAJ14, TRAJ13, LRP10, ENSG00000280129, ENSG00000279656, RNF212B, HOMEZ, BCL2L2, PPP1R3E, PABPN1, EFS, NGDN, JPH4, LOC105370409, IRF9, IPO4, AL136295.17, MDP1, ENSG00000260669, GMPR2, TINF2,
ENSG00000289979, STXBP6, AL133372.2, AP4S1, STRN3, HECTD1, BAZ1A-AS1, BAZ1A, PPP2R3C, PRORP, ENSG00000258790, MBIP, AL132857.1, PAX9, SLC25A21, SLC25A21-AS1, FOXA1, TTC6, PNN, PNN-AS1, FBXO33, DORIP1, ENSG00000258633, KLHL28, TOGARAM1,
RPL32P29, RPS29, RN7SL1, LRR1, ENSG00000258568, KLHDC1, ENSG00000282885, ENSG00000289531, MIR4504, PYGL, TMX1, TXNDC16, GPR137C, STYX, DDHD1, DDHD1-DT, CNIH1, GMFB, WDHD1, SOCS4, FBXO34, FBXO34-AS1, AP5M1, EXOC5, PSMA3,
TIMM9, KIAA0586, DAAM1, JKAMP, L3HYPDH, MNAT1, RNU6-398P, HIF1A-AS3, WDR89, LOC105370532, ESR2, AL161756.1, RPPH1-2P, AL139022.2, MIR4706, CCDC196, PALS1, RDH11, ZFYVE26, ENSG00000258623, RNU6-921P, ZFP36L1, DCAF5, AL391262.1, EXD2,
SLC39A9, ERH, MIR7843, DPF3, ZFYVE1, ENSG00000252839, ENSG00000258376, AC005280.1, AC005280.2, ENSG00000285006, DNAL1, AC006146.1, AC005520.5, COQ6, FAM161B, NPC2, ISCA2, AC013451.2, EIF2B2, ACYP1, ZC2HC1C, TMED10, AL691403.2, AF111167.1, ENSG00000289340,
ENSG00000259687, TGFB3, ENSG00000288762, AC007686.4, LINC02288, CIPC, ENSG00000259164, VIPAS39, SNW1, SLIRP-OT1, GTF2A1, GTF2A1-AS1, STON2, RNU6-835P, ENSG00000258826, HISLA, ENSG00000258380, FOXN3, TDP1, EFCAB11, ENSG00000259053, ENSG00000275198, CALM1, RPS6KA5, PPP4R3A,
ENSG00000258595, LYSET, MOAP1, ENSG00000259066, UBR7, GON7, AL356017.1, SYNE3, SYNE3-AS1, VRK1, AL158800.1, RNU1-47P, EVL, YY1, ENSG00000258666, WARS1, WDR25, ENSG00000258620, MEG3, PPP2R5C, ENSG00000259088, AL118558.4, MOK, MIR4309, ENSG00000289862,
MARK3, KLC1, ZFYVE21, XRCC3, INF2, ADSS1, ZBTB42, AL583810.3, GPR132, ENSG00000279495, CRIP1, NIPA2, UBE3A, FAN1, RNU6-466P, MTMR10, EMC7, PGBD4, LPCAT4, GOLGA8A, ENSG00000287973, DPH6, DPH6-DT, ENSG00000259280, MEIS2,
AC078909.1, ENSG00000259380, ENSG00000175779, LOC105370777, RPLP0P10, INAFM2, RNA5SP392, BAHD1, RAD51, RAD51-AS1, DNAJC17, ZFYVE19, PPP1R14D, DLL4, INO80, LTK, TYRO3, AC073657.1, MAPKBP1, EHD4, PLA2G4E-AS1, TMEM87A, GANC, ZNF106, SNAP23,
CDAN1, CCNDBP1, AC068724.1, LOC124903478, EPB42, TUBGCP4, ZSCAN29, TP53BP1, MAP1A, ENSG00000250130, SPG11, PATL2, TRIM69, AC051619.6, AC051619.4, SHF, AC051619.8, SLC28A2-AS1, AC051619.11, ENSG00000179362, SLC30A4, SNORA41B, BLOC1S6, ENSG00000260170, AC090527.3,
SECISBP2L, GALK2, MIR4716, DTWD1, FAM227B, AHCYP7, SPPL2A, RPL32P30, AP4E1, ENSG00000273674, AC073964.1, DMXL2, TMOD3, RNU6-90P, ENSG00000259712, AC023906.3, ATOSA, RAB27A, AC018926.2, AC068726.1, AC084782.3, LINC03065, TCF12, ENSG00000285253, TCF12-DT,
ALDH1A2, ENSG00000259285, AC084781.1, AC018904.2, ADAM10, MINDY2, MINDY2-DT, SLTM, RNF111, CCNB2, GTF2A2, AC092079.2, ANXA2, VPS13C, ENSG00000259251, TPM1, ENSG00000259498, AC007950.2, HERC1, SNX1, CIAO2A, PPIB, PCLAF, ENSG00000259316, TRIP4,
ENSG00000248415, OAZ2, AC013553.3, PDCD7, PARP16, SNORA24B, RNU5B-1, IGDCC3, DENND4A, SNAPC5, MIR4512, LETM1P1, SMAD3, PIAS1, CLN6, ENSG00000260007, ENSG00000260602, KIF23, KIF23-AS1, U3, PKM, PARP6, ARIH1, ENSG00000261423, LOXL1-AS1,
STRA6, UBL7, UBL7-DT, ENSG00000260103, AC012435.3, EDC3, CSK, ULK3, COX5A, PPCDC, PRMT2IP, MAN2C1, ENSG00000260274, NRG4, ISL2, SCAPER, RCN2, ENSG00000278991, AC090181.2, PEAK1, IDH3A, ENSG00000259562, HYKK, CHRNB4, MORF4L1,
RASGRF1-AS1, MIR184, MTHFS, AC015871.7, BCL2A1, ENSG00000279834, MEX3B, EFL1, SAXO2, CPEB1-AS1, AP3B2, SNHG21, AC105339.6, TM6SF1, AC024270.5, SH3GL3, ENSG00000286505, PDE8A, ENSG00000259560, ISG20, MFGE8, ABHD2, AC013565.3, FANCI, RN7SL346P
